Endemic Kaposi sarcoma
Homo sapiens, Enrichr library Rare Diseases AutoRIF Gene Lists

Set type: genes associated with a disease
Resource: https://amp.pharm.mssm.edu/geneshot/

Genes (39):
TAT, CCK, GAN, MTOR, MAL, TNFRSF4, DNMT3A, C2, CD36, CD34, C7, PIP, MPG, LPP, HLA-A, CD4, C5, SRC, TF, MARS1, IFNGR1, FGF2, CD68, STIM1, C6,
TNF, TP53, HLA-DRB1, C3, KIT, MARCO, POLI, MKI67, LYN, HP, AHR, IL6, CRP, PCNA
